MP_SMALL_LATERAL_VENTRICLES
Mus musculus, MSigDB 2026.2.Mm, Mammalian Phenotype Ontology

decreased size of the cavity in each of the cerebral hemispheres derived from the cavity of the embryonic neural tube; they are separated from each other by the septum pellucidum, and each communicates with the third ventricle by the foramen of Monro, through which also the choroid plexuses of the lateral ventricles become continuous with that of the third ventricle

Exact source: MP:0013908

Members (8):
Chd7, Eml1, Id4, Kptn, Maz, Sspo, Tdo2, Trim67
